microRNA set: calcium:monoatomic cation antiporter activity (GO:0015368)
Species: Mus musculus
Database: miEAA, GO Annotations indirect mature

microRNAs (11):
mmu-miR-24-3p, mmu-miR-758-3p, mmu-miR-466l-5p, mmu-miR-466k, mmu-miR-742-3p, mmu-miR-3097-5p, mmu-miR-425-5p, mmu-miR-3078-5p, mmu-miR-466d-5p, mmu-miR-9-5p, mmu-miR-466i-5p
